46,XY difference of sex development due to 5-alpha-reductase 2 deficiency
Homo sapiens, Orphanet rare diseases and associated genes

A rare difference of sex development (DSD) due to a defect in metabolizing testosterone to dihydrotestosterone and characterized by incomplete intrauterine masculinization which ranges from a female genitalia with a blind vaginal pouch to a fully male phenotype with pseudovaginal posterior hypospadias and micropenis.

Identifier: ORPHA:753
Parent terms: is a 46,XY difference of sex development due to a defect in testosterone metabolism by peripheral tissue; is a Rare male infertility due to testicular endocrine disorder

Associated genes (1):
- SRD5A2 (steroid 5 alpha-reductase 2): disease-causing germline mutation(s) (loss of function), PMID:8723114 PMID:9497950
